Organism: Mus musculus
Source: miEAA, NPInter mature

microRNAs (23):
- mmu-miR-302a-3p
- mmu-miR-200b-3p
- mmu-miR-27b-3p
- mmu-miR-539-3p
- mmu-miR-186-3p
- mmu-miR-96-5p
- mmu-miR-382-3p
- mmu-miR-182-5p
- mmu-miR-9-3p
- mmu-miR-1949
- mmu-miR-1933-3p
- mmu-miR-669o-5p
- mmu-miR-27a-3p
- mmu-miR-488-3p
- mmu-miR-200c-3p
- mmu-miR-302c-3p
- mmu-miR-673-3p
- mmu-miR-669c-5p
- mmu-miR-463-3p
- mmu-miR-302b-3p
- mmu-miR-21a-3p
- mmu-miR-598-3p
- mmu-miR-350-3p

microRNA set: Amotl2
